# penis

Organism: Homo sapiens
Source: TISSUES (Jensen lab), knowledge channel; confidence from 1 to 5
Aspect: BrendaTissueOBO

A male organ of copulation that in male mammals including humans usually functions as the channel by which urine leaves the body.

Genes annotated directly: confidence 4, UniProtKB-RC (50):
FLG, PTX3, SERPING1, UBE2S, EGR1, PLXNC1, CDC123, ARID5B, CD86, DLX4, MGST1, SPINK6, YY1, NFIX, PTPRK, CPOX, TGM5, DLX3, COL17A1, GBP2, ADGRE5, HMOX1, PCMT1, DSC1, ABCC8,
TRUB1, LORICRIN, SCEL, KRT10, IFIT3, FGF9, DSG1, TGM3, DSP, PDE3A, KLC1, AKT1, BDKRB2, CNOT9, CCL13, NFIB, COL9A2, CCL11, DUSP6, GSK3A, PDGFRA, DUSP1, DSC3, ADH7, CD44

Identifier: BTO:0000405
Parent terms: is a external male genital organ
Child terms with annotated genes: prepuce (49)
